# NONHSAG029354

Organism: Homo sapiens
Source: miEAA, NPInter mature

microRNAs (31):
hsa-miR-378b hsa-miR-320b hsa-miR-320d hsa-miR-378c hsa-miR-760 hsa-miR-30b-3p hsa-miR-4429 hsa-miR-323a-3p hsa-miR-3064-3p hsa-miR-6504-3p hsa-miR-378h hsa-miR-3184-3p hsa-miR-378i hsa-miR-320c hsa-miR-326 hsa-miR-27b-3p hsa-miR-744-3p hsa-miR-422a hsa-miR-378e hsa-miR-371a-3p hsa-miR-31-5p hsa-miR-149-3p hsa-miR-330-3p hsa-miR-30e-3p hsa-miR-378d
hsa-miR-543 hsa-miR-378f hsa-miR-182-3p hsa-miR-378a-5p hsa-miR-30d-3p hsa-miR-34a-3p
